CDC25A
Homo sapiens, miEAA, miRTarBase mature

microRNAs (50):
hsa-miR-1281, hsa-miR-4712-5p, hsa-miR-192-5p, hsa-miR-365a-3p, hsa-miR-449b-5p, hsa-miR-16-2-3p, hsa-miR-510-5p, hsa-miR-512-5p, hsa-miR-195-5p, hsa-miR-3121-3p, hsa-miR-3120-3p, hsa-miR-5693, hsa-miR-195-3p, hsa-miR-424-5p, hsa-miR-4524b-5p, hsa-miR-497-5p, hsa-let-7i-5p, hsa-miR-98-5p, hsa-miR-484, hsa-miR-4323, hsa-let-7b-5p, hsa-miR-6829-3p, hsa-miR-16-5p, hsa-miR-6838-5p, hsa-miR-6791-3p,
hsa-let-7c-5p, hsa-miR-103a-3p, hsa-miR-21-5p, hsa-miR-34a-5p, hsa-miR-4803, hsa-miR-503-5p, hsa-miR-624-5p, hsa-miR-26a-1-3p, hsa-miR-141-3p, hsa-miR-15b-5p, hsa-miR-18a-3p, hsa-miR-193b-3p, hsa-miR-4524a-5p, hsa-miR-92a-3p, hsa-miR-651-3p, hsa-miR-449a, hsa-miR-3138, hsa-miR-877-3p, hsa-miR-140-3p, hsa-miR-5584-3p, hsa-miR-668-5p, hsa-miR-194-3p, hsa-miR-584-3p, hsa-miR-15a-5p, hsa-miR-770-5p
